# positive regulation of T-helper 17 cell lineage commitment

Organism: Sus scrofa
Source: Gene Ontology annotations
Aspect: biological process
Evidence codes: IBA biological aspect of ancestor; IEA electronic annotation

Any process that activates or increases the frequency, rate or extent of T-helper 17 cell lineage commitment.

Genes annotated directly (3):
- BRD2 (bromodomain containing 2): involved in, IEA
- EP300 (E1A binding protein p300): involved in, IEA
- IL23A (interleukin 23 subunit alpha): involved in, IBA; IEA

Identifier: GO:2000330
Synonyms: positive regulation of T-helper 17 cell fate commitment; positive regulation of Th17 cell lineage commitment; positive regulation of Th17 fate commitment
Parent terms: is a positive regulation of cell fate commitment; is a positive regulation of T-helper 17 cell differentiation; is a regulation of T-helper 17 cell lineage commitment
Regulates: positively regulates T-helper 17 cell lineage commitment
